Organism: Homo sapiens
Source: miEAA, GO Annotations indirect mature

microRNAs (18):
hsa-miR-8485, hsa-miR-4677-5p, hsa-miR-2116-5p, hsa-miR-5582-5p, hsa-miR-4786-5p, hsa-miR-769-5p, hsa-miR-6864-3p, hsa-miR-3672, hsa-miR-22-5p, hsa-miR-656-3p, hsa-miR-526b-5p, hsa-miR-190a-3p, hsa-miR-5011-5p, hsa-miR-186-5p, hsa-miR-4789-3p, hsa-miR-124-3p, hsa-miR-26b-5p, hsa-miR-377-3p

microRNA set: regulation of calcium ion-dependent exocytosis of neurotransmitter (GO:1903233)
